centronuclear myopathy 6 with fiber-type disproportion
Xenopus laevis, Alliance of Genome Resources disease annotations

An autosomal recessive centronuclear myopathy that is characterized by onset in infancy or early childhood of slowly progressive centronuclear myopathy that has material basis in homozygous or compound heterozygous mutation in the ZAK gene on 2q31.1.

Identifier: DOID:0111221
Synonyms: CNM6
Parent terms: is a autosomal recessive centronuclear myopathy
Evidence codes: IEA electronic annotation

Associated genes (2):
- map3k20.L (mitogen-activated protein kinase kinase kinase 20 L homeolog): implicated via orthology, IEA based on MAP3K20 (Hsa)
- map3k20.S (mitogen-activated protein kinase kinase kinase 20 S homeolog): implicated via orthology, IEA based on MAP3K20 (Hsa)
